Relations of Homo sapiens BLVRB in curated interaction databases, through Pathway Commons

BLVRB interacts with ACADM (BioGRID) [PMID 35271311]; AGR2 (BioGRID) [PMID 31436131]; ALDH7A1 (BioGRID) [PMID 35831314]; ANXA10 (IntAct/BioGRID) [PMID 32296183]; AR (BIND) [PMID 16137620]; ARL6IP6 (IntAct/BioGRID) [PMID 26186194, 28514442]; ARMC5 (BioGRID) [PMID 35687106]; ATF2 (BIND) [PMID 15546613]; BLVRA (BIND) [PMID 16137620]; BMI1 (IntAct) [PMID 34316702]; CAPZB (BioGRID) [PMID 35271311]; CARM1 (BIND) [PMID 16137620]; CDC6 (BIND) [PMID 16109380]; CLDN11 (BIND) [PMID 15924147]; COX5A (BioGRID) [PMID 35271311]; CREBBP (BIND) [PMID 15829968]; CTNNB1 (BIND) [PMID 15829968]; DPYSL2 (BioGRID) [PMID 35271311]; E2F4 (BIND) [PMID 11799067, 15525513, 15782160]; EP300 (BIND) [PMID 16137620]; ESR1 (IntAct/BioGRID) [PMID 31527615]; ETFB (BioGRID) [PMID 35271311]; FAM24B (BioGRID) [PMID 33961781]; FCGR2A (IntAct/BioGRID) [PMID 26186194, 28514442]; FGB (IntAct/BioGRID) [PMID 28514442, 33961781].
BLVRB interacts with FSD1 (IntAct/BioGRID) [PMID 26186194, 28514442]; GMDS (BioGRID) [PMID 22939629]; GOT1 (BioGRID) [PMID 33961781]; GSX1 (BioGRID) [PMID 33961781]; GTF2E2 (IntAct/BioGRID) [PMID 28514442, 33961781]; HMGA1 (BIND) [PMID 15924147]; HMOX1 (HPRD) [PMID 12626517]; HOXC5 (BioGRID) [PMID 33961781]; HSPA8 (BioGRID) [PMID 32687490]; JUN (BIND) [PMID 15546613]; KAT5 (BIND) [PMID 15829968]; MAX (BIND) [PMID 12808131]; MBD3 (BIND) [PMID 14633992]; MCM5 (BIND) [PMID 16109380]; MDH2 (BioGRID) [PMID 35271311]; MECP2 (BIND) [PMID 14633992]; MED1 (BIND) [PMID 16137620]; NANS (BioGRID) [PMID 35271311]; NCOA1 (BIND) [PMID 16137620]; NCOA2 (BIND) [PMID 16137620]; NCOA3 (BIND) [PMID 16137620]; NDUFA3 (BioGRID) [PMID 35271311]; NENF (IntAct/BioGRID) [PMID 26186194, 28514442, 33961781]; NR2C2 (BioGRID) [PMID 30463901]; OR2A4 (BioGRID) [PMID 33961781].
BLVRB interacts with ORC1 (BIND) [PMID 16109380]; ORC2 (BIND) [PMID 15910003, 16109380]; ORC4 (BIND) [PMID 16109380]; ORM1 (BioGRID) [PMID 21988832]; PFN2 (IntAct/BioGRID) [PMID 28514442]; POLR2A (BIND) [PMID 15899964]; PRKN (BioGRID) [PMID 35256949]; PRNP (IntAct/BioGRID) [PMID 29791485]; RAF1 (BioGRID) [PMID 36244648]; RBL2 (BIND) [PMID 15525513]; RIGI (BioGRID) [PMID 32513696]; RPL31 (IntAct/BioGRID) [PMID 21988832]; RPL35A (BioGRID) [PMID 33961781]; RUVBL1 (BIND) [PMID 15829968]; SERPINB13 (BIND) [PMID 15829968]; SGK3 (BioGRID) [PMID 36736316]; SH3GL3 (IntAct/BioGRID) [PMID 31980649]; SNRNP27 (IntAct/BioGRID) [PMID 28514442, 33961781]; SOX2 (BioGRID) [PMID 34732716]; SP1 (BIND) [PMID 15838506]; STYX (IntAct/BioGRID) [PMID 28007894]; TAF1 (BIND) [PMID 15899964, 15988478]; TBP (BIND) [PMID 16137620]; TP53 (BIND) [PMID 16009130]; TP73 (BIND) [PMID 15893728].
BLVRB interacts with TRAP1 (BioGRID) [PMID 35271311]; TRIM67 (BioGRID) [PMID 36215168]; UFM1 (BioGRID) [PMID 26344197]; VCAM1 (IntAct) [PMID 22623428]; XRCC5 (BIND) [PMID 15910003]; ZRANB1 (BioGRID) [PMID 35944360].